Gene list: TG(20:3(5Z,8Z,11Z)/22:5(4Z,7Z,10Z,13Z,16Z)/22:1(13Z))
Species: Homo sapiens
Database: Harmonizome dataset HMDB Metabolites of Enzymes
Link: http://www.hmdb.ca/metabolites/HMDB51266
Set type: metabolite
Association: protein-metabolite associations by manual literature curation
Measurement: association by literature curation

Genes (34):
- MTTP (microsomal triglyceride transfer protein)
- APOB (apolipoprotein B)
- CEL (carboxyl ester lipase)
- CES1 (carboxylesterase 1)
- CETP (cholesteryl ester transfer protein)
- LIPF (lipase F, gastric type)
- LIPG (lipase G, endothelial type)
- SLC27A1 (solute carrier family 27 member 1)
- LPL (lipoprotein lipase)
- PLB1 (phospholipase B1)
- CPT2 (carnitine palmitoyltransferase 2)
- APOA4 (apolipoprotein A4)
- PNLIP (pancreatic lipase)
- PNLIPRP1 (pancreatic lipase related protein 1)
- CPT1A (carnitine palmitoyltransferase 1A)
- APOA5 (apolipoprotein A5)
- LIPA (lipase A, lysosomal acid type)
- DGAT1 (diacylglycerol O-acyltransferase 1)
- MOGAT3 (monoacylglycerol O-acyltransferase 3)
- PNPLA3 (patatin like domain 3, 1-acylglycerol-3-phosphate O-acyltransferase)
- LIPE (lipase E, hormone sensitive type)
- LIPC (lipase C, hepatic type)
- APOC3 (apolipoprotein C3)
- P4HB (prolyl 4-hydroxylase subunit beta)
- MOGAT2 (monoacylglycerol O-acyltransferase 2)
- CPT1B (carnitine palmitoyltransferase 1B)
- CD36 (CD36 molecule (CD36 blood group))
- PNLIPRP2 (pancreatic lipase related protein 2 (gene/pseudogene))
- APOE (apolipoprotein E)
- APOA1 (apolipoprotein A1)
- PNPLA4 (patatin like domain 4, phospholipase and triacylglycerol lipase)
- MOGAT1 (monoacylglycerol O-acyltransferase 1)
- MGLL (monoglyceride lipase)
- DGAT2 (diacylglycerol O-acyltransferase 2)
